inviable elongated mononucleate vegetative cell
Schizosaccharomyces pombe, PomBase single-locus phenotype annotations

A cell phenotype in which a cell contains one nucleus, is elongated, and is inviable.

Identifier: FYPO:0004255
Synonyms: inviable elongated mononucleate cell during vegetative growth; inviable long mononucleate vegetative cell; inviable vegetative elongated mononucleate cell; lethal; elongated mononucleate vegetative cell
Parent terms: is a inviable elongated vegetative cell; is a elongated mononucleate vegetative cell; is a inviable mononucleate vegetative cell
Child terms with annotated genes: inviable elongated mononucleate aseptate cell (46); inviable elongated mononucleate monoseptate vegetative cell (6); inviable elongated mononucleate vegetative cell with mislocalized nucleus (5); inviable after spore germination, without cell division, mononucleate cell with elongated germ tube (2); inviable curved elongated mononucleate vegetative cell (2); inviable elongated mononucleate cell with cell cycle arrest at mitotic G2/M phase transition (9)

Genes whose perturbation gives this phenotype (9):
- ark1 (aurora kinase): ark1delta (deletion, microscopy) PMID:11792803
- cdc2 (cyclin-dependent protein kinase Cdk1/Cdc2): cdc2-DL5 (amino_acid_mutation, Overexpression, microscopy) PMID:2038306
- dna2 (DNA replication endonuclease-helicase Dna2): dna2::ura4+ (disruption, Null, microscopy) PMID:10880469; dna2-C1 (amino_acid_mutation, Not assayed or wild type, microscopy) PMID:10880469; dna2-C2 (amino_acid_mutation, Not assayed or wild type, microscopy) PMID:10880469
- gfh1 (gamma tubulin complex GCP4 subunit Gfh1): gfh1+ (wild_type, Overexpression, microscopy) PMID:15004232
- mcm4 (MCM DNA helicase complex subunit Mcm4): rid2-1 (nucleotide_mutation, Not assayed or wild type, microscopy) PMID:20799962
- orc1 (origin recognition complex subunit Orc1): rid1-1 (nucleotide_mutation, Not assayed or wild type, microscopy) PMID:20799962
- res1 (MBF transcription factor complex subunit Res1): res1delta398 (partial_amino_acid_deletion, Overexpression, microscopy) PMID:7739540; res1delta448 (partial_amino_acid_deletion, Overexpression, microscopy) PMID:7739540
- spp1 (DNA primase catalytic subunit Spp1): spp1-14 (unknown, Not assayed or wild type, microscopy) PMID:11160827; spp1-4 (unknown, Not assayed or wild type, microscopy) PMID:11160827; spp1-21 (unknown, Not assayed or wild type, microscopy) PMID:11160827
- spp2 (DNA primase large subunit Spp2): spp2-9 (unknown, Not assayed or wild type, microscopy) PMID:11027257; spp2delta (deletion, microscopy) PMID:11027257

Further genes annotated to more specific terms (55):
alp4, alp5, cdc1, cdc10, cdc13, cdc14, cdc18, cdc20, cdc23, cdc25, cdc27, cdc28, cdc31, cdc45, cdc5, cdc6, crm1, cut12, cut15, cut23, cut9, cwf15, dad5, dfp1, dis1,
dpb2, hsk1, imp1, mcl1, mcm2, mcm5, mcm6, mcm7, mis4, nap1, nda3, nuc2, orc2, orc4, orc5, plo1, pol1, prp12, prp16, sds21, sfh1, smc6, spb70, SPOM_SPAC11D3.06, srk1,
tbf1, tif1, toe3, top3, ubc11
